Organism: Homo sapiens
Source: ChEA3 tissue library, fibroblast
Content: genes co-expressed with the factor in samples of this tissue

Co-expressed genes (300):
RAI1 COL4A2 KDM6B COL1A1 COL5A1 BAHCC1 NCOR2 BMP1 ADAMTS2 TNRC18 SBNO2 ZNF865 BCL9L EMILIN1 RRBP1 MRTFA COL6A3 MYO9B TTYH3 SERPINH1 PLEKHG2 COL4A1 DAPK3 NID2 SYDE1
COL5A3 TGFB1 CLIP2 TNS1 TEAD3 SEC16A RERE BCAR1 ZYX PXDN FBRS MYH9 TMEM184B DAB2IP PLXNB2 PDGFRB EPAS1 RASA3 MAP7D1 CDC42EP1 ZSWIM4 LOXL2 MAPKAPK2 TNIP1 PFKFB3
MGRN1 PLXND1 HSPG2 AGRN IL4R KIRREL1 FURIN ACTN1 CHPF2 NOTCH3 PDLIM7 CTIF ADGRA2 IQSEC1 BGN SKI ABCC1 ABL1 EHD2 KCTD11 ELFN2 SCAF1 SORBS3 CD248 PLPPR2
DVL3 FKBP10 PPP1R18 NLGN2 OSBPL5 TNFAIP3 SH3PXD2B MAFK CD276 ANKRD52 COL7A1 GPC1 SCARF2 PHLDB1 SCYL1 GNA12 GALNT2 LRP1 LTBP4 POFUT2 PPP1R9B ERF MICAL2 PRR12 G6PD
AEBP1 CNN1 CNOT12 OSMR KIFC3 ZMIZ1 ATN1 SLC9A1 LAMB1 DLGAP4 PALM2AKAP2 MARVELD1 RARA PLOD1 CIC LASP1 MEF2D LOXL1 SHB TRIM8 ADAMTS12 ARHGAP23 MCAM COL6A1 PLXNA1
MYL9 ZC3H7B FLNA WIZ FOXP4 CUEDC1 AC255361.1 EHD1 COL16A1 TBX2 IGF2 GPSM1 PPARD SLC39A13 PTK7 COL6A2 MYO1C TLN1 CAMTA2 SH3RF3 TFE3 SPSB1 C11orf96 ZFAND3 CHD3
FBLIM1 UBALD1 CEP170B CNTNAP1 HSPB1 GJD3 FILIP1L SMURF1 MAP4 MRC2 SELENON SLC16A3 SLC38A10 PPP1R12C FSCN1 PLEC PIEZO1 GNAI2 NUMBL PIP5K1C MXRA8 MEGF8 SRF ELK1 MLLT1
TAGLN FMOD PTPN21 REXO1 MGAT1 ARHGEF40 AP2A1 ARHGEF17 ZDHHC8 SMAD3 ITGB3 TSC22D4 NCKAP5L KMT2D RIN3 DCHS1 THSD4 CEBPB QSOX1 ADCY6 AC234582.1 EVC CREB3L1 DLG4 ABR
DENND2B ZNF853 NUCB1 SLC4A2 CEBPD MFGE8 PALLD ECE1 CDC42BPB IGFBP4 TNS3 TGFB1I1 MINK1 KSR1 COL1A2 TMEM214 TNFRSF1A SDF4 P3H3 ADAMTS7 SETD1B ABCD1 INF2 TNS2 PTMS
SRC VPS37C FOXL1 KLF16 MAN2B1 COL5A2 ADAMTS10 COL18A1 MICALL2 ANTXR1 NFKB2 ABCA2 GLI2 PLXNA3 ZMIZ2 RUSC2 NHERF2 MYPOP CSRNP1 EFEMP2 INHBA CHPF GLIS2 ZNF358 PITPNM2
H6PD MARK4 FHIP2B SLC12A4 ULK1 FARP1 FAM20C RIPOR1 RAB11FIP3 CLSTN1 RELB CHRDL2 P4HB CLIP3 NECTIN2 LRCH4 LMOD1 TMEM240 BCL3 LZTS2 LMF2 CHSY3 ARHGDIA OLFM2 FNDC1
NID1 PCNX3 JCAD LATS2 PHC2 FMNL3 VASP NAV1 RELA NLRP1 EPB41L2 PPDPF PKD1 IRS1 PACS1 LAMC1 HDAC7 LRP5 ST3GAL1 PPP6R1 CUX1 GNB2 SYVN1 C10orf55 LTBP3

Transcription factor: ZNF469 (zinc finger protein 469)
